Gene set: Migraine
Species: Homo sapiens
Database: Harmonizome dataset DisGeNET Gene-Phenotype Associations
Description: A brain disease that is characterized by moderate to severe headaches, nausea, extreme sensitivity to light and sound and intense unilaterial throbbing or pulsing. (Human Disease Ontology, DOID_6364)
Link: https://www.disgenet.org/browser/0/1/0/C1735856
Set type: phenotype
Association: gene-phenotype associations curated from genetic association studies
Measurement: genetic association by data aggregation from genome-wide association and other genetic association studies

Genes (20):
- ALDH18A1 (aldehyde dehydrogenase 18 family member A1)
- ALPK1 (alpha kinase 1)
- ATXN2 (ataxin 2)
- BRCA2 (BRCA2 DNA repair associated)
- CACNA1A (calcium voltage-gated channel subunit alpha1 A)
- CAPN3 (calpain 3)
- CLCN1 (chloride voltage-gated channel 1)
- EDNRA (endothelin receptor type A)
- EIF2B5 (eukaryotic translation initiation factor 2B subunit epsilon)
- ESR1 (estrogen receptor 1)
- KCNC1 (potassium voltage-gated channel subfamily C member 1)
- MPV17 (mitochondrial inner membrane protein MPV17)
- NOTCH3 (notch receptor 3)
- PPOX (protoporphyrinogen oxidase)
- QRICH1 (glutamine rich 1)
- SH2B3 (SH2B adaptor protein 3)
- SMARCA2 (SWI/SNF related BAF chromatin remodeling complex subunit ATPase 2)
- SPG7 (SPG7 matrix AAA peptidase subunit, paraplegin)
- TAB2 (TGF-beta activated kinase 1 (MAP3K7) binding protein 2)
- TNF (tumor necrosis factor)
